Organism: Homo sapiens
Source: Human Phenotype Ontology gene annotations

Genes with this phenotype in their diseases (6):
- CDK10 (cyclin dependent kinase 10): Al Kaissi syndrome (OMIM:617694, 3/9)
- EMILIN1 (elastin microfibril interfacer 1): arterial tortuosity-bone fragility syndrome (OMIM:620908, 2/6)
- FKBP14 (FKBP prolyl isomerase 14): Ehlers-Danlos syndrome, kyphoscoliotic type, 2 (OMIM:614557, 7/7)
- GTPBP2 (GTP binding protein 2): Jaberi-Elahi syndrome (OMIM:617988, 2/3)
- PLAA (phospholipase A2 activating protein): neurodevelopmental disorder with progressive microcephaly, spasticity, and brain anomalies (OMIM:617527, 6/7)
- TRPV4 (transient receptor potential cation channel subfamily V member 4): spondyloepiphyseal dysplasia Maroteaux type (OMIM:184095, 1/7)

Further genes annotated to more specific terms (70):
- ALG2 (ALG2 alpha-1,3/1,6-mannosyltransferase)
- ASAH1 (N-acylsphingosine amidohydrolase 1)
- B3GALT6 (beta-1,3-galactosyltransferase 6)
- BRAF (B-Raf proto-oncogene, serine/threonine kinase)
- C1R (complement C1r)
- C1S (complement C1s)
- CAMTA1 (calmodulin binding transcription activator 1)
- CBL (Cbl proto-oncogene)
- CNKSR2 (connector enhancer of kinase suppressor of Ras 2)
- COL12A1 (collagen type XII alpha 1 chain)
- COL13A1 (collagen type XIII alpha 1 chain)
- COL1A1 (collagen type I alpha 1 chain)
- COL1A2 (collagen type I alpha 2 chain)
- COL3A1 (collagen type III alpha 1 chain)
- COL5A1 (collagen type V alpha 1 chain)
- COL6A1 (collagen type VI alpha 1 chain)
- COL6A2 (collagen type VI alpha 2 chain)
- COL6A3 (collagen type VI alpha 3 chain)
- COMP (cartilage oligomeric matrix protein)
- CRELD1 (CRELD disulfide isomerase 1)
- CSGALNACT1 (chondroitin sulfate N-acetylgalactosaminyltransferase 1)
- ECEL1 (endothelin converting enzyme like 1)
- ERI1 (exoribonuclease 1)
- ESAM (endothelial cell adhesion molecule)
- FBN1 (fibrillin 1)
- FGD1 (FYVE, RhoGEF and PH domain containing 1)
- GNB2 (G protein subunit beta 2)
- GON4L (gon-4 like)
- GORAB (golgin, RAB6 interacting)
- HDAC4 (histone deacetylase 4)
- HIVEP2 (HIVEP zinc finger 2)
- HRAS (HRas proto-oncogene, GTPase)
- HYAL1 (hyaluronidase 1)
- IFITM5 (interferon induced transmembrane protein 5)
- KCNH1 (potassium voltage-gated channel subfamily H member 1)
- KLHL20 (kelch like family member 20)
- KMT2A (lysine methyltransferase 2A)
- KRAS (KRas proto-oncogene, GTPase)
- LMX1B (LIM homeobox transcription factor 1 beta)
- MAP2K1 (mitogen-activated protein kinase kinase 1)
- MAP2K2 (mitogen-activated protein kinase kinase 2)
- MED12 (mediator complex subunit 12)
- MOCS3 (molybdenum cofactor synthesis 3)
- NFASC (neurofascin)
- NLRP1 (NLR family pyrin domain containing 1)
- OTUD6B (OTU deubiquitinase 6B)
- P4HTM (prolyl 4-hydroxylase, transmembrane)
- PIGG (phosphatidylinositol glycan anchor biosynthesis class G (EMM blood group))
- PKDCC (protein kinase domain containing, cytoplasmic)
- PLOD1 (procollagen-lysine,2-oxoglutarate 5-dioxygenase 1)
- PPIB (peptidylprolyl isomerase B)
- PROKR2 (prokineticin receptor 2)
- PRR12 (proline rich 12)
- PTDSS1 (phosphatidylserine synthase 1)
- PUF60 (poly(U) binding splicing factor 60)
- PYCR2 (pyrroline-5-carboxylate reductase 2)
- PYROXD1 (pyridine nucleotide-disulphide oxidoreductase domain 1)
- RAB3GAP2 (RAB3 GTPase activating non-catalytic protein subunit 2)
- RNF13 (ring finger protein 13)
- RPS6KA3 (ribosomal protein S6 kinase A3)
- RSPRY1 (ring finger and SPRY domain containing 1)
- SLC13A1 (solute carrier family 13 member 1)
- SMS (spermine synthase)
- SON (SON DNA and RNA binding protein)
- SP7 (Sp7 transcription factor)
- SPART (spartin)
- TMCO1 (transmembrane and coiled-coil domains 1)
- USP9X (ubiquitin specific peptidase 9 X-linked)
- YY1 (YY1 transcription factor)
- ZFX (zinc finger protein X-linked)

Phenotype: Small joint hypermobility
The capability that a small joint (or a group of joints) has to move, passively and/or actively, beyond normal limits along physiological axes. Small joints include metacarpophalangeal joints, proximal interphalangeal joints, 
second to fifth metatarsophalangeal joints, and wrists.
Identifier: HP:0430046
Parent terms: is a Joint hypermobility
Child terms with annotated genes: Wrist hypermobility (7); Hypermobility of interphalangeal joints (6); Hyperextensible hand joints (5); Finger joint hypermobility (51); Hyperextensibility at elbow (6); Distal joint hypermobility (13)
